SN12C
Homo sapiens, Harmonizome dataset COSMIC Cell Line Gene Mutation Profiles

Human renal cell carcinoma cell line. (BRENDA Tissue and Enzyme Source Ontology, BTO_0004221)

Set type: cell line
Association: gene-cell line associations by mutation of gene in cell line
Measurement: gene mutation by data aggregation

Genes (815):
DNAAF1, SPATA2L, ADAMTS20, ABCA10, NUP62, TCN2, MYB, TTC8, PLCB2, ASPG, UNC5B, GOLGA1, SACK1C, RAG1, MS4A5, ASB9, YIPF1, CAND2, KLHL29, VSIG8, AGBL4, CUL4A, ARMCX5, CAPN15, SV2C,
CIRSR, SALL3, ANO5, APBA2, SUSD1, PCDHGB7, PCDHGB4, SPHKAP, KIF3B, TRPC5, HES2, SBNO2, OR2AG2, HTR1F, NLGN1, VCAN, PRAMEF11, SLC17A2, ALPG, MCCC1, PHACTR2, EFL1, CCDC121, HOXB1, CNTN1,
POTEA, PLXNC1, UBQLN4, ZNF805, OBSCN, KIF4B, EP400, SNTG2, ASXL1, SLITRK4, CCDC33, CEP89, DNAH11, OR1A1, OR5B17, TTC3, EIF3A, NSD1, SLC33A1, TMEM196, DSCAML1, ZNF383, CFAP97, KDM3B, STON1,
HIPK3, PCDH9, PAX8, KCNJ16, CACNA1E, POLR2A, DYRK4, SSX1, FAM124B, ESX1, PLAA, USH2A, NLRP8, DARS1, OR10A5, ADAMTS19, IGSF8, BDKRB1, ADAM32, OR6N2, ZNF256, PCDHGA11, KERA, MAP2, TKTL2,
NBPF9, DAGLB, KCNH8, USP53, MRPS27, NOBOX, LTO1, PHACTR3, UNC80, GAP43, DUSP22, TRIP12, PNLIP, COL11A1, SLC13A5, LILRA2, COL28A1, AOX1, GLIS3, ALPK2, RAB3C, FLNB, FAT3, UBASH3A, DMD,
PDE4A, TDRD12, RALY, SLC39A13, GAB4, ST7L, STXBP5, ZNF99, DDX31, CADPS2, COL6A3, AFG2B, CMA1, NFIL3, SLC10A4, ACTC1, DHX16, GPRIN3, PDZD2, ALDH1L1, PTPN11, SFTA2, ARG1, GABRG1, TARS1,
SDHA, ITPRIPL2, HEPHL1, FRMPD1, DCAF8, MUC16, PRR5L, VTCN1, RHPN2, EGFR, PTCH2, SRSF10, FRMPD3, ABCC2, MAML2, KAT14, TSPAN10, PRSS16, P2RY2, RIMBP2, ANKRD24, MORC1, NRXN3, PLXNB2, OLFML1,
LHFPL4, EDIL3, ZBTB2, PDZRN4, CRNKL1, CNTN6, RBM10, TBL3, ACVR1C, MAGEB5, FOXS1, ANKRD62, TEKT3, TSKS, MYO3B, ADAMTS1, AGPAT4, PTGS1, PCDHGA10, SI, OR2W3, PWWP2B, ASXL3, CALCR, KSR1,
OR4K14, CACNB2, KCNA4, MSANTD3, FYCO1, FLNC, KIAA1217, ISL2, POM121L2, TTN, SEMA3A, OR2T1, ABCB11, CTNNA2, ABCA3, BAIAP2L2, ANKRD34B, SLC22A23, NOL9, CARMIL1, MASP1, MTMR10, THUMPD1, UBQLN3, CDCA7,
ABCA1, CYLC1, MPST, RALGAPA1, H1-4, IGSF11, CD200, EYA3, TMC2, NPIPB15, MSH2, COL14A1, ZKSCAN2, GNPTAB, DNAH3, HRH2, KPNA6, CNTNAP2, CDH23, DCAF16, ADAMTSL2, MDGA2, OR4C13, TCF23, PLAAT5,
GARIN4, ANO7, SMARCA2, BMPR1A, MTF1, EPB42, SACK1E, ERBB4, KCTD8, ZDBF2, TRPC3, STON1-GTF2A1L, TRIM7, WDR26, HEATR5B, OR5M8, RNF152, KEL, LMLN, SLITRK6, NRROS, EPHA2, CDH1, OR10A7, SLC18A1,
RALGPS2, CHRNG, RLIM, SMR3A, BOC, SLC2A2, TMEM132D, ODAD2, TBX22, OR6C6, GABRA4, OR52K2, MAGI1, TOGARAM2, FRYL, MYH2, CASP12, CARMIL3, SEC14L5, SPN, GRID2IP, FDXACB1, NDST1, VWA5B1, UMOD,
PGLYRP3, CLTCL1, RFXANK, TEX101, OR9I1, HTR3C, DISP2, ATP2B1, MATR3, SCNN1B, INPP4B, PNPLA5, OR5K2, WDR62, PTPN14, DSC3, RYR1, CORIN, ZCCHC12, RNF148, NETO1, SCN4A, IGSF3, PTPN22, PITPNA,
BCL2L1, FER1L5, RIOK1, MYH13, PKN3, TGM6, OR4C6, GRIN2A, IFIH1, RYR2, ARHGEF16, CBFA2T2, OR4Q3, UCK1, LRRC3C, GLI3, NOTCH4, LRCH1, ANKRD17, OR56A3, FAM76B, WDR72, GTSF1, ZNF644, UNC13A,
NBAS, NAIP, FHOD3, CCDC141, FAM120A, CDC45, ATXN2L, SEMG1, TMEM63B, DTNB, SPSB2, MCF2L2, EN1, PKP3, SMIM43, ALMS1, HSPG2, RUFY4, SERPINA2, MX1, DISP1, DHRS3, SSC5D, KRT8, ARSD,
MXRA5, JUNB, SHROOM2, HIRA, SPZ1, BIRC2, TRA2B, CSMD3, SHROOM1, HLA-A, SERPINB13, CYP4F22, HEPACAM, NPY5R, HDLBP, MUC17, DYRK1A, HSPD1, PGF, WDR19, RFTN2, XPO1, SIGLEC1, PTPRT, ZMYND8,
OR2G2, AFDN, PAM, PRKACB, CAMK2D, SLC38A4, ADGRE1, ADAMTSL1, PMFBP1, KDM6A, KCTD19, GDA, EPB41L5, NLRP14, LMAN1L, RASGRF1, KRTAP6-1, SLC17A7, ADGRL3, PPEF2, C8B, ZNF875, PRLHR, PROKR2, BBS10,
BCL11B, OR4C16, FHL5, LUZP2, PPARGC1A, RBM46, OR5T3, PLEC, EPHA6, KLHL30, GAB1, GPRASP2, SP140, ITGBL1, TANC2, PCF11, OR13C8, ZNF831, PDE4DIP, XIRP1, SLC25A27, LNP1, QKI, OR2C3, FREM3,
FSTL4, ACTG2, BID, SPTBN5, COL15A1, SDK1, AKAP11, ACACA, LTBP1, HELZ2, NSG2, SLC17A9, GZMB, PCNX4, IDE, KIAA1671, EVPL, OR8U1, TGM3, RAPSN, SEMA6D, PMEPA1, XIRP2, PPP1R13L, FAM90A20,
CLCN1, ACTBL2, SLC9A3, ZNF112, KIF15, STAT2, ZNF564, CHRDL1, LRP1B, ZFHX4, ATP9B, CCAR1, GPR179, ZIC4, GFRA1, MYLK, PXDN, PRR14L, MUC5AC, TRRAP, MYOM3, POGLUT3, PCLO, OR10K1, ITGAX,
TSHZ3, LMBR1L, MUC5B, USP13, ADAMTS16, LILRB1, STON2, SATB2, FSIP2, OR51B2, MEGF11, ITGB2, ZNF549, NF2, RAD23B, DUOX1, EPOR, OR5D3, SIGLEC8, MS4A14, OR10S1, MUC19, H2BC11, OR56B1, SPTA1,
ANK2, CASR, DNAH9, ACAN, CDH10, RADIL, ASAP2, GRM6, MUC2, CRB2, DOCK2, MAN2A2, KIRREL1, TTYH1, SLC4A7, TTLL4, DLGAP2, TP53TG1, CSRNP1, MAP3K15, CCDC39, ARFGEF3, PCK1, PAFAH2, IRF3,
HTR3E, CACNG5, ITGB4, GGT7, CDH7, PCDHB7, FLT1, SPATA4, ASTN2, CDKN2A, WNT9B, STOX2, OR5A2, AGK, GABRB3, LMAN2, SON, DENND1A, TNRC6A, MFSD2B, SLC25A46, MUC12, SOX14, ZYG11B, CHRD,
SCN2A, TUBGCP5, DKK2, UROC1, H2AC7, KLHL4, WFDC5, ANKRD36, TP53, ECE2, FPR1, OTOP2, ACAD10, ADGB, EEFSEC, PRPF40A, OR10G8, PRDM10, GKN1, ZP4, MCOLN3, LRRC55, TLR5, NRXN1, TENM4,
NDC80, FAT1, ZNF804B, PALM2AKAP2, SNRNP200, ARSK, ZBTB11, MAP4, NR3C2, STYK1, EIF4G2, TRPC4, ETNPPL, DSP, SLC37A2, OR4N4, GALNTL6, CCT3, CPS1, KIR3DL3, CTCFL, SLC34A3, CHST6, CGB7, DRD3,
ZIM2, SPRN, MAGEA12, P3H1, SLC12A5, AQP4, UBE2O, TRIML2, FBXO39, DMBT1, TAF4B, NLRP2, SV2A, OTUD1, MAP4K1, SALL1, DACT1, POP1, TBX4, ZNF773, NR1H3, SRPK1, DNAJB12, UBE2J1, FTO,
NOTCH1, EIF5B, ZNF701, PAGE1, ZCCHC14, DEUP1, OR4L1, BICC1, ATP13A4, PCDHB15, ACSBG1, OR5B12, NFATC1, OR8D1, RBP3, LRRFIP1, KRT33A, ARRDC4, PIGV, LY9, KRT10-AS1, PCDHGA5, WNT4, BMP7, ACOD1,
CACNA1G, OR4X2, ICA1, BAP1, DNMBP, GXYLT2, CNTLN, KRTAP19-3, RNF149, ADAM30, LAMA5, FCHO2, ZNF75A, NEB, TAF1L, KHK, KMT2D, ANKRD30B, TRPV4, CILP2, ZNF318, IL21R, DOCK10, PDHA2, ADAMTS2,
ZNF616, LTN1, ZNF423, NXPH1, RTL9, NLRP5, ZNF527, CAMKV, PLCL1, TPTE, ANKEF1, SLC27A6, DOP1A, E2F8, KCNH5, FAT4, AKAP13, TTF1, OR4D9, GALNT14, TRIM22, THBS2, NID1, MYH8, H2AC13,
MIS18BP1, CAVIN2, GNB1L, ZFHX3, IL1RAPL1, OR51Q1, BAG3, SLCO5A1, IMMT, OIT3, SLC39A12, SPEN, SLCO1B1, HMCN1, ELN, COL6A6, LTV1, MACF1, SGCG, NACC1, XKR3, CR2, PSD2, THSD7B, STARD9,
SLC6A15, CASP10, GREB1, DRC7, RIPK4, GRM2, STYXL2, CDKL2, KCNJ12, PCDH10, SELP, DONSON, OR1L3, ZNF551, CCDC18, PCOLCE2, KRT77, PPARD, PEG3, GRIA2, SLCO4C1, APCS, DDX1, TMBIM6, EIF2AK4,
CHD9, TMED9, ADGRV1, ARHGAP36, ZNF462, CIC, NPHP1, ACSS3, HERC2, PCED1A, HYDIN, ERCC6, EPHA3, MME, RASAL2, SSX5, NECTIN4, AHNAK2, EEF2KMT, ABHD16A, CADM3, LOX, LCAT, SYNE2, APOB,
COL5A1, SP9, CERKL, LPIN1, PTCD1, DPP10, DSEL, POTED, SMARCA4, CPXM1, MYOM2, COL16A1, CASS4, LRRTM4, NUP85
